# OVOL2 (ovo like zinc finger 2)

Organism: Homo sapiens
Source: ChEA3 tissue library, adipose
Content: genes co-expressed with the factor in samples of this tissue

Co-expressed genes (300):
NR0B2, TMPRSS2, AKR7A3, FOXA3, GUCA1C, PRSS3P5, SST, TMEM125, SERPINA4, KIF12, GCG, SPINK1, GNMT, RBPJL, AQP12A, BHLHA15, PRSS3P2, REG1CP, CPA2, SYCN, RP11-331F4.4, REG1A, AQP8, INS, PNLIP,
REG1B, PNLIPRP1, AQP12B, PRSS1, PNLIPRP2, GP2, PLA2G1B, REG3G, CEL, CELA3A, CLPS, CTRB2, CTRB1, CUZD1, PRSS2, CELA2B, CELA2A, CELA3B, PTF1A, CPA1, SERPINI2, AMY2A, CTRC, SLC39A5, OLFM4,
PDIA2, CELP, IL22RA1, KLK1, GJB1, CPB1, CLDN10, KIRREL2, PPY, CD24, IAPP, ALDOB, GSTA2, GLS2, VTCN1, BICDL2, HPN, GOLT1A, SERPINA3, CHGA, CFTR, FGL1, SLC30A2, LEFTY1, PRR15L,
KCNK16, CASR, FAAH2, G6PC2, GATM, PRSS3P1, DPEP1, BSPRY, AMBP, MNX1, RAP1GAP, TMEM52, CTRL, SFRP5, TRPV6, HGD, BRSK2, CAMSAP3, CRYBA2, CLDN3, CRB3, RP11-709P2.1, KDF1, CFC1, RP11-569D9.5,
SCGB2A1, RP11-407N17.3, EPCAM, CLDN4, MFSD6L, RP11-468N14.5, AC068831.17, KRTCAP3, KCNJ16, TACSTD2, ERICH5, PROM1, FAM3B, ELMO3, ALB, RORC, LLGL2, LARGE2, CHRM3, PRSS8, SLC43A1, SMIM22, MYLK2, TMED11P, NRTN,
SPINT1, RP11-680E19.2, TM4SF4, RHOV, GC, SERPINA6, CBLC, EPO, PRODH2, ELF3, ARHGDIG, NPHS1, PRSS16, SLC35F3, TECPR1, FXYD2, TPRN, RAB25, SLC30A8, AC243734.1, AP1M2, FGFR3, SPSB4, ANKRD22, REG4,
ITIH4, TMED6, CDX2, CTNND2, WNK2, ERO1B, HABP2, GRB7, REG3A, HNF4G, PAIP2B, UNC5CL, CLDN7, ABCC8, TRIM50, SHISAL2B, EGF, SCML2P1, RBP1, F11, LAD1, PKHD1, COMTD1, NKX6-1, IMPA2,
KIF1A, HNF1A, NPM2, MAT1A, KCNJ11, PGGHG, ERP27, RP11-206P5.2, ELAPOR1, KRT8, SYT6, TTR, CDH1, GGT6, ENTREP2, PCSK1N, ESRP2, INSM1, C1orf210, FA2H, HEYL, SHC2, DERL3, PDX1, XBP1,
NEURL3, UGT2B15, TMC4, VGF, ESRP1, RFX6, ARSL, RP11-407P18.1, CHMP4C, RNF186, LSR, CAMK2N2, GPRIN2, SCTR, HTR3A, SPTBN2, BNIP5, C10orf120, SERPINB1, HEPACAM2, CHGB, SDHDP1, EDN3, GATA4, KSR1,
C1orf116, CNKSR1, DEFB1, RBBP8NL, MT1H, CCDC187, FAM174B, CCNO, RP11-40A7.2, PCP2, MT1G, RIPK4, ZNF98, EHF, RP5-1187M17.10, ENKD1, SLC44A3, SYTL1, CCDC110, TMEM70, CXCL17, CHDH, RASSF7, SOWAHB, RHOXF1P3,
A1CF, NHSL3, SLC4A4, SUSD4, ZNF710, TBC1D30, ANO9, ACY3, CRACR2B, CELF3, FFAR1, FOXA2, HOMER2, FBXO2, RHOXF1P1, PGBD5, SLC38A8, RP11-420K14.2, P2RX1, ILDR1, PRSS3, DDIT4, FXYD3, SPINT2, HOOK1,
RP4-809F18.1, NRG4, DUSP26, SERPINA5, SLC38A5, SDCBP2, PLXNA2, HID1, PDCD4, KCNK5, DLG3, SLC44A4, TMEM163, TC2N, TPST2, UGT2A3, SYBU, UCN3, CEACAM6, FGFR4, RP6-149D17.1, SPATA2L, RAMP1, PRSS22, MAPK8IP1
